RNA 5'-gamma-phosphate methyltransferase activity
Bos taurus, Gene Ontology annotations

Catalysis of the transfer of a methyl group from S-adenosyl-L-methionine to the 5'-gamma-phosphate in an RNA molecule.

Identifier: GO:1990276
Parent terms: is a O-methyltransferase activity; is a RNA methyltransferase activity; is a S-adenosylmethionine-dependent methyltransferase activity
Aspect: molecular function
Evidence codes: IEA electronic annotation

Genes annotated directly (1):
- MEPCE (methylphosphate capping enzyme): enables, IEA
